Organism: Homo sapiens
Source: ChEA3 tissue library, cervix
Content: genes co-expressed with the factor in samples of this tissue

Co-expressed genes (300):
HSD17B1 STAG3L5P CARNS1 ANKS3 C22orf15 ACAP1 STAG3L3 NECAB3 ZNF446 TMPRSS9 RP11-436M15.1 SLC27A1 FCSK HEMK1 ASPSCR1 RNF207 PRAP1 WDR62 LRRC14 CYBC1 C19orf25 MUS81 FAAP100 ATAD3B WASH6P
PYCR3 ZNF324 CEP72 RECQL4 SLC25A39P1 APBA3 EME2 DRG2 CCDC142 PCNX3 JMJD4 ARFGAP2 TIGD5 ZNF7 TONSL ACTL10 ZNF707 POLL KAZALD1 RIMBP3 MZF1 ZNF646 GLI4 RP11-451F14.1 TMEM234
ADAM32 MARCKSL1P1 MST1 RRP7BP AARS2 TRIM11 PRSS53 CAPN10 METTL22 GPT ABCB9 IRGQ PKD1 EIF5AP3 RP11-157L3.9 FASTKD4 MPP3 SGSH MEGF11 POU5F1P4 NCKAP5L DNAAF8 ACBD4 WDR90 RP11-452G18.1
EXTL1 RP11-175B9.2 LTO1 MORN1 GGA1 DPH7 RHPN1 VTI1BP4 TRMT2A CRIPTOP6 GMPPB CICP5 KANSL1 SLC26A1 ZNF335 LZTR1 CLK3 FANCA ADCK5 RP11-666F17.2 NTN3 SZT2 RP11-73E6.2 TRAF4 ABCA7
MAMDC4 BRD2 GATD1 TOP3A PRELID1P3 AP5B1 RPTOR C2CD3 OGG1 EFHC1 KRT18P62 AL356585.1 AL356585.2 RTL10 TBC1D10C ZBTB48 PHB2 TUBB4BP2 TYRO3P MTO1 PHKG1P2 SAMD11P1 PLEKHG4 YAF2 SLC67A1
ATG7 SH2D6 ERVW-1 STAG3L2 AC009014.3 LRRC41 PDE10A CCDC57 BORCS8 RBM15 E4F1 MRI1 NXNL2 CLN5 NRDE2 MAN2C1 INTU SLC7A5P1 ERVFRD-1 MED17 POLR2J3 AJM1 PSMG4 RP11-193I22.2 FBXW9
PLEKHJ1 RP11-139E19.2 OPLAH ZCCHC8 WASH5P OBSCN SOX10 ATXN2 ACSF3 ZNF471 AACS CRACR2B KLC1 TIGD1 NANOGP1 MAP3K12 SMIM5 TELO2 ESPL1 SPRYD4 MTHFR KRABD3 HEXD CARS1 MYO19
PDHA1P1 CTD-2522E6.4 DHX34 TAS1R3 RP11-3K24.2 SLC12A9 AP5Z1 CHD2 ZFTRAF1 WDR4 SFXN2 RP11-775J23.2 LRRC8E CPSF1 PCF11 NKPD1 GPAA1 TEDC1 RECQL5 SLC1A6 GNB1L CC2D1B ZNF445 ZNF687 CYP2T1P
HERC4 DCDC2B SLC33A2 RP11-184B22.2 SLC25A6P3 MROH1 PPP1R10 POLM PTCD1 RP11-759F5.1 TEPSIN SLFNL1 CCDC122 ARHGEF17 YJU2B FAM228B ZFYVE27 GPR179 CARD9 RP11-823P9.3 NOPCHAP1 PRMT1P1 GAPDHP51 N4BP3 TRMU
RP11-592P9.3 RBPMSLP MTMR9LP ZNF575 SLC25A45 ABCC10 HCRTR1 CHTF18 AMDHD2 EPPK1 POM121L14P FBXL6 ZXDC MRNIP ZNF696 POLG SARM1 RHBDD3 RP11-205A8.3 PPP1R1AP1 DPRXP5 AP000347.2 ENOSF1 YRDCP2 KIFC3
KNOP1P2 RAD51AP1P1 LCAT STKLD1 AEN DZIP1L DDX11 GAPDHP61 CCDC78 RPL7L1P3 RP11-345I18.4 KCNC4 RP11-1H8.4 MIDEAS C20orf144 RP11-483M24.2 ARFRP1 FGF13 PGS1 NT5C RELT PLEKHG2 COG8 CPSF4 CYB5R5
CES3 KSR1 SLC16A11 RP5-979D14.1 NEIL1 CSNK1D RP11-11M20.2 POLE PNKP FASTK ARVCF DDX19A TCIRG1 AC008264.4 PHLPP2 RP11-1212A22.1 MDM4 PPP1R16A RCC2P4 SMG1P4 AC012362.3 RP11-214J9.1 FLCN TNS2 RGPD5

Transcription factor: ZNF500 (zinc finger protein 500)
